Gene list: mRNA export from nucleus
Species: Danio rerio
Database: FishEnrichr library Phenotype GeneRIF Predicted zscore
Set type: genes predicted for the term from their co-expression with genes already linked to it

Genes (115):
polr1d, rarab, ctnna1, ccnd1, bms1, ruvbl2, efnb2b, hspb1, smarca4a, cdk2, dhx16, chrd, snai1a, slc43a1a, chd7, dtl, hdac1, kri1, pnn, ddx46, vox, nppa, hcfc1a, nop10, ncapd2,
cdc6, foxi1, snu13b, nanog, fgf3, sox32, vrtn, nucleolin, sox3, snw1, elavl1a, ror2, lft1, fbl, smad5, cdc25b, irx7, ctnnb2, epb41l5, vangl2, gar1, wnt11, desi2, ddx27, hes6,
nipblb, klf17, aurka, tbx16, rbmx, arf5, leo1, pou5f3, gsc, dpy30, dvl2, dkc1, cnot8, ctcf, ssrp1a, metap2b, tbx20, bmp2b, unga, tp53, ddx39ab, gdf3, cart4, ttk, sall4,
her5, fzd7b, cfdp1, asb11, itga5, tnnt2a, tdgf1, cdx4, wnt8a, her7, racgap1, lft2, stm, rac1a, hes3, sp1, ryk, ezh2, akap12b, esco2, ncaph, ftr82, uhrf1, nup62l, cmlc1,
cdt1, med27, mtrex, hspb7, id1, gspt1l, ruvbl1, tbxta, etv4, prmt6, apela, foxa3, sae1, her1, gata6
